positive regulation of lipid transport
Homo sapiens, Gene Ontology annotations

Any process that activates or increases the frequency, rate or extent of the directed movement of lipids into, out of or within a cell, or between cells, by means of some agent such as a transporter or pore.

Identifier: GO:0032370
Synonyms: up regulation of lipid transport; up-regulation of lipid transport; upregulation of lipid transport
Parent terms: is a regulation of lipid transport; is a positive regulation of transport; is a positive regulation of lipid localization
Regulates: positively regulates lipid transport
Child terms with annotated genes: positive regulation of sterol transport (37); positive regulation of intracellular lipid transport (4); positive regulation of acylglycerol transport (4); positive regulation of lipid transport across blood-brain barrier (1); positive regulation of fatty acid transport (16); positive regulation of steroid hormone secretion (13); positive regulation of testosterone secretion (2); positive regulation of phospholipid transport (15)
Aspect: biological process
Evidence codes: IDA direct assay; ISS sequence or structural similarity

Genes annotated directly (3):
- GPIHBP1 (glycosylphosphatidylinositol anchored high density lipoprotein binding protein 1): involved in, ISS
- LRP1 (LDL receptor related protein 1): involved in, ISS
- PLA2G7 (phospholipase A2 group VII): involved in, IDA PMID:8624782

Further genes annotated to more specific terms (79):
- ABCA1 (ATP binding cassette subfamily A member 1)
- ABCA12 (ATP binding cassette subfamily A member 12)
- ABCA13 (ATP binding cassette subfamily A member 13)
- ABCA3 (ATP binding cassette subfamily A member 3)
- ABCA5 (ATP binding cassette subfamily A member 5)
- ABCA7 (ATP binding cassette subfamily A member 7)
- ABCA8 (ATP binding cassette subfamily A member 8)
- ABCB4 (ATP binding cassette subfamily B member 4)
- ABCG1 (ATP binding cassette subfamily G member 1)
- ABCG4 (ATP binding cassette subfamily G member 4)
- ACSL1 (acyl-CoA synthetase long chain family member 1)
- ACSL5 (acyl-CoA synthetase long chain family member 5)
- ADIPOQ (adiponectin, C1Q and collagen domain containing)
- ANXA2 (annexin A2)
- APOA1 (apolipoprotein A1)
- APOE (apolipoprotein E)
- ATP8A2 (ATPase phospholipid transporting 8A2)
- AVPR1B (arginine vasopressin receptor 1B)
- BMP6 (bone morphogenetic protein 6)
- C1QTNF1 (C1q and TNF related 1)
- CAV1 (caveolin 1)
- CDC50A (cell division cycle 50 P4-ATPase accessory subunit A)
- CES1 (carboxylesterase 1)
- CETP (cholesteryl ester transfer protein)
- CRH (corticotropin releasing hormone)
- CYP19A1 (cytochrome P450 family 19 subfamily A member 1)
- CYP4A11 (cytochrome P450 family 4 subfamily A member 11)
- CYP4F2 (cytochrome P450 family 4 subfamily F member 2)
- DAB2 (DAB adaptor protein 2)
- DBI (diazepam binding inhibitor, acyl-CoA binding protein)
- DENND5B (DENN domain containing 5B)
- ECRG4 (ECRG4 augurin precursor)
- EDN1 (endothelin 1)
- EEPD1 (endonuclease/exonuclease/phosphatase family domain containing 1)
- FABP3 (fatty acid binding protein 3)
- FASLG (Fas ligand)
- GAL (galanin and GMAP prepropeptide)
- GALR1 (galanin receptor 1)
- GHRL (ghrelin and obestatin prepropeptide)
- GPS2 (G protein pathway suppressor 2)
- IL1B (interleukin 1 beta)
- LDLRAP1 (low density lipoprotein receptor adaptor protein 1)
- LIPG (lipase G, endothelial type)
- LPCAT3 (lysophosphatidylcholine acyltransferase 3)
- LPL (lipoprotein lipase)
- MIF (macrophage migration inhibitory factor)
- MIR206 (microRNA 206)
- MPO (myeloperoxidase)
- MYB (MYB proto-oncogene, transcription factor)
- NFKB1 (nuclear factor kappa B subunit 1)
- NKX3-1 (NK3 homeobox 1)
- NMB (neuromedin B)
- NR1H2 (nuclear receptor subfamily 1 group H member 2)
- NR1H3 (nuclear receptor subfamily 1 group H member 3)
- NTSR1 (neurotensin receptor 1)
- OXT (oxytocin/neurophysin I prepropeptide)
- P2RX4 (purinergic receptor P2X 4)
- PITPNM2 (phosphatidylinositol transfer protein membrane associated 2)
- PLA2G10 (phospholipase A2 group X)
- PLA2G2A (phospholipase A2 group IIA)
- PLA2R1 (phospholipase A2 receptor 1)
- PLTP (phospholipid transfer protein)
- PON1 (paraoxonase 1)
- PPARG (peroxisome proliferator activated receptor gamma)
- PRAP1 (proline rich acidic protein 1)
- PRELID1 (PRELI domain containing 1)
- PTCH1 (patched 1)
- RETN (resistin)
- RXRA (retinoid X receptor alpha)
- SCP2 (sterol carrier protein 2)
- SIRT1 (sirtuin 1)
- SPP1 (secreted phosphoprotein 1)
- TAC1 (tachykinin precursor 1)
- TNFRSF11A (TNF receptor superfamily member 11a)
- TNFSF11 (TNF superfamily member 11)
- TREM2 (triggering receptor expressed on myeloid cells 2)
- TRIAP1 (TP53 regulated inhibitor of apoptosis 1)
- XRCC4 (X-ray repair cross complementing 4)
- ZDHHC8 (zDHHC palmitoyltransferase 8)
